GOBP_INSULIN_LIKE_GROWTH_FACTOR_RECEPTOR_SIGNALING_PATHWAY
Homo sapiens, MSigDB 2026.2.Hs, GO biological process

insulin-like growth factor receptor signaling pathway

Exact source: GO:0048009

Members (46):
- IGF2 (insulin like growth factor 2)
- MAPK1 (mitogen-activated protein kinase 1)
- PIK3CA (phosphatidylinositol-4,5-bisphosphate 3-kinase catalytic subunit alpha)
- GHR (growth hormone receptor)
- IGFBP4 (insulin like growth factor binding protein 4)
- AKT1 (AKT serine/threonine kinase 1)
- CDH3 (cadherin 3)
- GHRH (growth hormone releasing hormone)
- SHC1 (SHC adaptor protein 1)
- IGFBP5 (insulin like growth factor binding protein 5)
- BMP5 (bone morphogenetic protein 5)
- RAF1 (Raf-1 proto-oncogene, serine/threonine kinase)
- MAPK3 (mitogen-activated protein kinase 3)
- GRB2 (growth factor receptor bound protein 2)
- IRS4 (insulin receptor substrate 4)
- IGFBP3 (insulin like growth factor binding protein 3)
- IGF1R (insulin like growth factor 1 receptor)
- PDPK1 (3-phosphoinositide dependent protein kinase 1)
- GHRHR (growth hormone releasing hormone receptor)
- GIGYF1 (GRB10 interacting GYF protein 1)
- PLCB1 (phospholipase C beta 1)
- MIR29C (microRNA 29c)
- CILP (cartilage intermediate layer protein)
- SOS1 (SOS Ras/Rac guanine nucleotide exchange factor 1)
- CRIM1 (cysteine rich transmembrane BMP regulator 1)
- MYORG (myogenesis regulating glycosidase)
- GIGYF2 (GRB10 interacting GYF protein 2)
- IRS1 (insulin receptor substrate 1)
- IGFBP2 (insulin like growth factor binding protein 2)
- IGF1 (insulin like growth factor 1)
- PIK3R1 (phosphoinositide-3-kinase regulatory subunit 1)
- MAP2K5 (mitogen-activated protein kinase kinase 5)
- IGFBP1 (insulin like growth factor binding protein 1)
- BMP2 (bone morphogenetic protein 2)
- WNT1 (Wnt family member 1)
- NKX3-1 (NK3 homeobox 1)
- EIF2AK3 (eukaryotic translation initiation factor 2 alpha kinase 3)
- MIR1-1 (microRNA 1-1)
- INPPL1 (inositol polyphosphate phosphatase like 1)
- ZFAND2B (zinc finger AN1-type containing 2B)
- GH1 (growth hormone 1)
- THORLNC (testis associated oncogenic lncRNA)
- IRS2 (insulin receptor substrate 2)
- PHIP (PHIP subunit of CUL4-Ring ligase complex)
- MAP2K1 (mitogen-activated protein kinase kinase 1)
- IGFBP6 (insulin like growth factor binding protein 6)
